# syntaxin binding (GO:0019905)

Organism: Rattus norvegicus
Source: miEAA, GO Annotations indirect mature

microRNAs (9):
rno-miR-30a-5p, rno-miR-29c-3p, rno-miR-135b-5p, rno-miR-17-5p, rno-miR-292-5p, rno-miR-30e-5p, rno-miR-29b-3p, rno-miR-29a-3p, rno-miR-9a-5p
